Organism: Caenorhabditis elegans
Source: WormEnrichr library GO Molecular Function AutoRIF Predicted zscore
Set type: genes predicted for the term from their co-expression with genes already linked to it

Genes (200):
tsct-2, Y50D7A.1, par-4, mel-11, T24B8.7, scav-2, pad-1, taf-6.2, angl-1, scc-2, zfp-1, dock-11, M106.2, mask-1, lin-23, mel-28, pqn-87, hecd-1, rbc-2, frl-1, R06F6.8, phkb-1, hpo-11, fnip-2, rike-1,
phm-2, let-711, vbh-1, agef-1, nhl-2, lin-36, ced-3, C10G11.6, F07C6.4, npp-14, Y50D4C.5, Y54G11A.1, akap-1, tat-5, sel-5, Y79H2A.3, larp-1, fzr-1, zyg-8, npp-9, H05C05.1, dhhc-8, gls-1, csnk-1, cbp-1,
unc-116, Y71G12B.13, Y50D7A.8, mrck-1, ubxn-3, set-9, chc-1, pqn-20, npp-7, gbf-1, rabx-5, F53F8.5, gyf-1, rle-1, bath-40, par-1, R148.3, scpr-1, rsks-1, pipp-4P, gap-3, T19B4.5, zyg-9, ego-2, attf-3,
lem-2, F56C9.10, nte-1, bris-1, Y75B8A.13, rga-4, xrn-1, Y39A1A.22, vgln-1, K11D2.4, egrh-3, lin-41, adpr-1, rde-12, mrp-7, rbm-26, copb-2, M03C11.3, let-526, sut-2, pis-1, tat-3, tsg-101, C15C6.3, cyld-1,
Y53F4B.9, Y56A3A.16, psme-4, Y92H12A.5, fcho-1, W04A8.6, pifk-1A, gld-2, par-3, ama-1, Y59C2A.2, ced-1, rab-11.1, let-765, ubc-15, pcf-11, sam-10, hrpu-1, tbc-14, rhgf-3, tftc-1, snrp-200, slmp-1, wnk-1, lat-1,
Y53F4B.18, F20G4.2, inpp-4B, egl-4, hex-3, T23B5.3, gld-4, pdzd-8, B0511.12, W09D10.4, ntl-3, denn-4, plx-1, Y55B1AR.2, dgk-4, imph-1, zfr-1, atx-2, atg-9, tbc-20, xpc-1, cdap-2, laf-1, aakg-1, gpa-16,
spk-1, ddl-2, cnt-1, ptpn-22, Y65A5A.2, R02F2.1, unc-34, ZK688.5, F13B12.6, M01B12.4, wve-1, ppm-1.D, snf-6, gck-4, Y92H12BR.7, picd-1, pod-1, F41H10.3, pigw-1, pqn-41, cmtr-1, nos-3, parp-1, dna-2, C01F1.6,
Y48G1C.8, npp-25, cnk-1, ssl-1, Y57A10A.31, sec-16A.1, mtm-10, Y41D4B.4, vab-1, cept-2, Y59A8B.21, cul-3, skn-1, ints-1, ptc-1, eel-1, gld-1, Y51F10.3, arid-1, cyk-1, max-2, sel-8, cand-1, maph-1.2, kin-4

Set: small protein activating enzyme activity (GO:0008641)
